iModulon: Crp-2 iModulon
Species: Escherichia coli K-12 MG1655
Database: iModulonDB, dataset modulome
Regulator: GatR+ArcA+Crp
Function: Carbohydrate transport and catabolism
Category: Carbon Metabolism
Overlap with the known regulon: precision 75%, recall 100%
Method: independent component analysis of an RNA expression compendium
Expression variance explained: 0.52%

Member genes:
- gatD (b2091): galactitol-1-phosphate 5-dehydrogenase [Amino acid transport and metabolism]
- gatC (b2092): galactitol-specific PTS enzyme IIC component [Carbohydrate transport and metabolism]
- gatB (b2093): galactitol-specific PTS enzyme IIB component [Carbohydrate transport and metabolism]
- gatA (b2094): galactitol-specific PTS enzyme IIA component [Carbohydrate transport and metabolism]
- gatZ (b2095): tagatose-1,6-bisphosphate aldolase 2 subunit GatZ [Carbohydrate transport and metabolism]
- gatY (b2096): tagatose-1,6-bisphosphate aldolase 2 subunit GatY [Nucleotide transport and metabolism]
- yffS (b2450): CPZ-55 prophage; uncharacterized protein YffS
- gatR (b4498): DNA-binding transcriptional repressor GatR, N-terminal fragment
